3,5-dichloro-THPH methyl transferase activity
Dictyostelium discoideum, Gene Ontology annotations

Catalysis of the reaction: (3,5-dichloro-2,4,6-trihydroxyphenyl)hexan-1-one + S-adenosyl-L-methionine = 1-(3,5-dichloro-2,6-dihydroxy-4-methoxyphenyl)hexan-1-one + H+ + S-adenosyl-L-homocysteine.

Identifier: GO:0106268
Parent terms: is a S-adenosylmethionine-dependent methyltransferase activity
Aspect: molecular function
Evidence codes: EXP inferred from experiment; IEA electronic annotation

Genes annotated directly (1):
- dmtA (O-methyltransferase family 2 protein): enables, EXP PMID:9446571; IEA

Genes annotated directly: enables, IEA (5):
- omt10 (O-methyltransferase family 2 protein)
- omt2 (O-methyltransferase family 2 protein)
- omt4 (O-methyltransferase family 2 protein)
- omt7 (O-methyltransferase family 2 protein)
- omt9 (O-methyltransferase family 2 protein)
